Disease: nonsyndromic deafness
Species: Rattus norvegicus
Database: Alliance of Genome Resources disease annotations
Description: An auditory system disease that is associated with permanent hearing loss caused by damage to structures in the inner ear and/or the middle ear, which is not associated with other signs and symptoms.
Identifier: DOID:0050563
Synonyms: isolated deafness; Nonsyndromic Hearing Impairment; Nonsyndromic Hearing Loss; nonsyndromic hearing loss and deafness; undifferentiated deafness
Parent terms: is a Deafness
Child terms with annotated genes: autosomal dominant nonsyndromic deafness (73); autosomal recessive nonsyndromic deafness (93); X-linked nonsyndromic deafness (10); drug-induced hearing loss (1); Y-linked deafness (1)
Evidence codes: IEA electronic annotation

Associated genes (13):
- Alg10 (ALG10, alpha-1,2-glucosyltransferase): implicated via orthology, IEA based on Alg10 (Mmu)
- Dync2h1 (dynein cytoplasmic 2 heavy chain 1): implicated via orthology, IEA based on btv (Dme)
- Gjb2 (gap junction protein, beta 2): implicated via orthology, IEA based on gjb8 (Dre)
- Gjb6 (gap junction protein, beta 6): implicated via orthology, IEA based on gjb8 (Dre)
- Iqgap3 (IQ motif containing GTPase activating protein 3): implicated via orthology, IEA based on iqgap3 (Dre)
- Klc2 (kinesin light chain 2): implicated via orthology, IEA based on Klc2 (Mmu)
- Lrp5 (LDL receptor related protein 5): implicated via orthology, IEA based on lrp5 (Dre)
- Mettl13 (methyltransferase 13, eEF1A N-terminus and K55): implicated via orthology, IEA based on METTL13 (Hsa)
- Mto1 (mitochondrial tRNA translation optimization 1): implicated via orthology, IEA based on MTO1 (Sce)
- Ppip5k2 (diphosphoinositol pentakisphosphate kinase 2): implicated via orthology, IEA based on Ppip5k2 (Mmu)
- Tbc1d24 (TBC1 domain family, member 24): implicated via orthology, IEA based on TBC1D24 (Hsa)
- Ush2a (usherin): implicated via orthology, IEA based on USH2A (Hsa)
- Wfs1 (wolframin ER transmembrane glycoprotein): implicated via orthology, IEA based on Wfs1 (Mmu)

Further genes annotated to more specific terms (157):
Cabp2, Foxi1, Otof, Esrp1, Ildr1, Tomt, Gas2, Ceacam16, Nars2, Slc17a8, Loxhd1, Otog, Lhfpl3, Tmtc4, Tmc1, Crym, Rdx, Actbl2, Adcy1, Abcc1, Serpinb6b, Prps1l3, Myh9, Espnl, Pkhd1l1,
Serpinb6e, Tspear, Six1, Nlrp3, Cldn9, Atp6v1b1, Usp48, Eya4, Gprasp2, Cldn14, Thoc1, Osbpl2, Mcm2, Atp2b2, Cd164, Dmxl2, Coch, Tprn, Kitlg, Atp11a, Pls1, Rest, Actg1-ps4, Slc12a2, Bdp1,
Cdc14b, Pou3f4, Gjb3, Serpinb6el1, Gab1, Greb1l, Pde1c, Acta1, Actg1, Gipc3, Serpinb6a, Trmu, Actc1, Tecta, Msrb3, Homer2, Mir96, Strc, Atoh1, Spns2, Elmod3, Grb2, Prps1l1, Myo6, Cdh23,
Diaph1, P2rx2, Kcnq4, Myh14, Eps8, Col4a6, Lhfpl4, Hgf, Syne4, Actb, Myo15a, Pjvk, Whrn, Tmem132e, Actg1l1, Minar2, Clic5, Trrap, Marveld2, Aifm1, Pi4kb, Map1b, Cdc14a, Tbl1x, Eps8l2,
Slc44a4, Dcdc2a, Tmem43, Col11a1, Smpx, Grxcr1, Slc26a5, Otogl, Col11a2, Otoa, Myo3a, Pou4f3, Esrrb, Grhl2, Ccdc50, Diaph2, Triobp, Prps1, Diaph3, Actg2, Cib2, Ror1, S1pr2, Grxcr2, Prpsap2,
Pnpt1, Ush1c, Ptprq, Dspp, Grap, Lmx1a, Diablo, Trpv4, Slc26a4, Pcdh15, Acta2, Afg2b, Kars1, Gsdme, Mpzl2, Prpsap1, Tmie, Tmprss3, Gpr156, Wbp2, Diablol1, Epha10, Ripor2, Met, Kcnj10,
Lhfpl5, Clrn2, Pdzd7, Espn, Myo7a, Tnc, Stx4
